GO term: cellular response to antibiotic
Species: Rattus norvegicus
Database: Gene Ontology annotations
Description: Any process that results in a change in state or activity of a cell (in terms of movement, secretion, enzyme production, gene expression, etc.) as a result of an antibiotic stimulus. An antibiotic is a chemical substance produced by a microorganism which has the capacity to inhibit the growth of or to kill other microorganisms.
Identifier: GO:0071236
Parent terms: is a response to antibiotic; is a cellular response to chemical stimulus
Child terms with annotated genes: cellular response to trichostatin A (8); cellular response to actinomycin D (2)
Aspect: biological process
Evidence codes: IDA direct assay; IEP expression pattern; ISO sequence orthology; ISS sequence or structural similarity

Genes annotated directly (25):
- Abcb1a (ATP binding cassette subfamily B member 1A): involved in, IEP PMID:14675146
- Atp7a (ATPase copper transporting alpha): involved in, IEP PMID:23814049
- Cdkn1b (cyclin-dependent kinase inhibitor 1B): acts upstream of or within, ISO
- Crip1 (cysteine rich protein 1): involved in, ISO; ISS PMID:20415737
- Cyp11a1 (cytochrome P450, family 11, subfamily a, polypeptide 1): involved in, IEP PMID:18655822
- Cyp17a1 (cytochrome P450, family 17, subfamily a, polypeptide 1): involved in, IEP PMID:18655822
- Egr1 (early growth response 1): involved in, IEP PMID:21490970
- Ep300 (EP300 lysine acetyltransferase): involved in, IEP PMID:22562121
- Hmbs (hydroxymethylbilane synthase): involved in, IEP PMID:19688726
- Hsd17b3 (hydroxysteroid (17-beta) dehydrogenase 3): involved in, IEP PMID:18655822
- Hsd3b1 (hydroxy-delta-5-steroid dehydrogenase, 3 beta- and steroid delta-isomerase 1): involved in, IEP PMID:18655822
- Hspa5 (heat shock protein family A (Hsp70) member 5): involved in, IEP PMID:19332540
- Il1b (interleukin 1 beta): involved in, IEP PMID:23200736
- Mdm2 (MDM2 proto-oncogene): involved in, IEP PMID:18469520
- Pla2g4a (phospholipase A2 group 4A): acts upstream of or within, ISO
- Pla2g4f (phospholipase A2, group IVF): acts upstream of or within, ISO
- Ppp1r15a (protein phosphatase 1, regulatory subunit 15A): involved in, IEP PMID:21925170
- Rab10 (RAB10, member RAS oncogene family): involved in, IEP PMID:7688123
- Rasgrf1 (RAS protein-specific guanine nucleotide-releasing factor 1): involved in, IEP PMID:19002579
- Scn3a (sodium voltage-gated channel alpha subunit 3): involved in, IDA PMID:18839021
- Sirt1 (sirtuin 1): involved in, IEP PMID:17581637
- Slc9a1 (solute carrier family 9 member A1): involved in, IEP PMID:20868366
- Star (steroidogenic acute regulatory protein): involved in, IEP PMID:18655822
- Txn1 (thioredoxin 1): involved in, IEP PMID:21184825
- Xbp1 (X-box binding protein 1): involved in, IEP PMID:19332540

Further genes annotated to more specific terms (9):
Actr2, Actr3, Ezh2, Gfer, Hdac2, Hdac8, Mef2c, Mir208b, Tp53
